Organism: Xenopus tropicalis
Source: Gene Ontology annotations
Aspect: molecular function
Evidence codes: IBA biological aspect of ancestor; IEA electronic annotation

Genes annotated directly (2):
- adh4 (alcohol dehydrogenase 4 (class II), pi polypeptide): enables, IBA
- adh5 (alcohol dehydrogenase 5 (class III), chi polypeptide): enables, IEA; IBA

GO term: S-(hydroxymethyl)glutathione dehydrogenase [NAD(P)+] activity
Catalysis of the reaction: S-(hydroxymethyl)glutathione + NAD(P)+ = S-formylglutathione + NAD(P)H + H+.
Identifier: GO:0051903
Parent terms: is a oxidoreductase activity, acting on the CH-OH group of donors, NAD or NADP as acceptor
